Gene set: MP:0000277 abnormal heart shape
Species: Mus musculus
Database: Enrichr library MGI Mammalian Phenotype 2017
Set type: genes associated with a phenotype

Genes (17):
Isl1, Hey2, Sh3pxd2b, Myh10, Slc4a1, Ntrk3, Xirp2, Sptan1, Nkx2-5, Hexim1, Wt1, Bmp10, Gja1, Zfpm2, Gaa, Tcf21, Atp2a2
